Disease: Sarcopenia
Species: Homo sapiens
Database: DisGeNET, all sources
UMLS: C0872084
Class: Disease or Syndrome

Score 0.3 or more (1):
SUPV3L1

Score 0.1 to 0.3 (17):
- AR (androgen receptor)
- FOXO4 (forkhead box O4)
- AK1 (adenylate kinase 1)
- ATP5F1A (ATP synthase F1 subunit alpha)
- BAX (BCL2 associated X, apoptosis regulator)
- BCL2 (BCL2 apoptosis regulator)
- EIF2S1 (eukaryotic translation initiation factor 2 subunit alpha)
- NFKBIA (NFKB inhibitor alpha)
- OPA1 (OPA1 mitochondrial dynamin like GTPase)
- EIF2B5 (eukaryotic translation initiation factor 2B subunit epsilon)
- AIFM1 (apoptosis inducing factor mitochondria associated 1)
- MFN2 (mitofusin 2)
- PPARGC1A (PPARG coactivator 1 alpha)
- FIS1 (fission, mitochondrial 1)
- ALB (albumin)
- CRP (C-reactive protein)
- MSTN (myostatin)

Score below 0.1, mostly text-mined (146):
- CST3 (cystatin C)
- IGF1 (insulin like growth factor 1)
- PTH (parathyroid hormone)
- IL6 (interleukin 6)
- TNF (tumor necrosis factor)
- COPD (Pulmonary disease, chronic obstructive, severe early-onset)
- VDR (vitamin D receptor)
- MTOR (mechanistic target of rapamycin kinase)
- GH1 (growth hormone 1)
- GPT (glutamic--pyruvic transaminase)
- REN (renin)
- TTR (transthyretin)
- HGS (hepatocyte growth factor-regulated tyrosine kinase substrate)
- ADIPOQ (adiponectin, C1Q and collagen domain containing)
- AFP (alpha fetoprotein)
- AGT (angiotensinogen)
- CALCR (calcitonin receptor)
- CD6 (CD6 molecule)
- ACE (angiotensin I converting enzyme)
- DMD (dystrophin)
- ESR1 (estrogen receptor 1)
- IL2 (interleukin 2)
- CXCL8 (C-X-C motif chemokine ligand 8)
- IL15 (interleukin 15)
- LEP (leptin)
- MIP (major intrinsic protein of lens fiber)
- PRKAA1 (protein kinase AMP-activated catalytic subunit alpha 1)
- SOD1 (superoxide dismutase 1)
- TP53 (tumor protein p53)
- BEST1 (bestrophin 1)
- ZMYM2 (zinc finger MYM-type containing 2)
- NLRP3 (NLR family pyrin domain containing 3)
- FBXO32 (F-box protein 32)
- ACLY (ATP citrate lyase)
- ACTN3 (actinin alpha 3)
- PLIN2 (perilipin 2)
- AHSG (alpha 2-HS glycoprotein)
- BMAL1 (basic helix-loop-helix ARNT like 1)
- ARSA (arylsulfatase A)
- BCHE (butyrylcholinesterase)
- BMP2 (bone morphogenetic protein 2)
- BUB1B (BUB1 mitotic checkpoint serine/threonine kinase B)
- CALR (calreticulin)
- CAV1 (caveolin 1)
- RUNX1 (RUNX family transcription factor 1)
- CCK (cholecystokinin)
- CD38 (CD38 molecule)
- CEACAM5 (CEA cell adhesion molecule 5)
- CLU (clusterin)
- CTAA1 (cataract, anterior polar 1)
- CTNNB1 (catenin beta 1)
- CTSL (cathepsin L)
- GADD45A (growth arrest and DNA damage inducible alpha)
- DNAH8 (dynein axonemal heavy chain 8)
- EBM (epidermolysis bullosa, macular type)
- EGFR (epidermal growth factor receptor)
- EIF4EBP1 (eukaryotic translation initiation factor 4E binding protein 1)
- EIF4EBP2 (eukaryotic translation initiation factor 4E binding protein 2)
- EPO (erythropoietin)
- FABP4 (fatty acid binding protein 4)
- FOXO1 (forkhead box O1)
- GABPA (GA binding protein transcription factor subunit alpha)
- NR3C1 (nuclear receptor subfamily 3 group C member 1)
- GTF2H1 (general transcription factor IIH subunit 1)
- HFE (homeostatic iron regulator)
- HLA-DQA1 (major histocompatibility complex, class II, DQ alpha 1)
- HSD11B1 (hydroxysteroid 11-beta dehydrogenase 1)
- HSPA1A (heat shock protein family A (Hsp70) member 1A)
- IFNG (interferon gamma)
- IL1A (interleukin 1 alpha)
- IL4 (interleukin 4)
- IL10 (interleukin 10)
- ILK (integrin linked kinase)
- INSRR (insulin receptor related receptor)
- KRT19 (keratin 19)
- LMNA (lamin A/C)
- LNPEP (leucyl and cystinyl aminopeptidase)
- MFGE8 (milk fat globule EGF and factor V/VIII domain containing)
- MMP3 (matrix metallopeptidase 3)
- MSRA (methionine sulfoxide reductase A)
- MTHFR (methylenetetrahydrofolate reductase)
- NCAM1 (neural cell adhesion molecule 1)
- NFE2L2 (NFE2 like bZIP transcription factor 2)
- GNE (glucosamine (UDP-N-acetyl)-2-epimerase/N-acetylmannosamine kinase)
- OSM (oncostatin M)
- PFKFB3 (6-phosphofructo-2-kinase/fructose-2,6-biphosphatase 3)
- SERPINB6 (serpin family B member 6)
- PIK3CA (phosphatidylinositol-4,5-bisphosphate 3-kinase catalytic subunit alpha)
- PIK3CB (phosphatidylinositol-4,5-bisphosphate 3-kinase catalytic subunit beta)
- PIK3CD (phosphatidylinositol-4,5-bisphosphate 3-kinase catalytic subunit delta)
- PIK3CG (phosphatidylinositol-4,5-bisphosphate 3-kinase catalytic subunit gamma)
- PLAT (plasminogen activator, tissue type)
- PRKAA2 (protein kinase AMP-activated catalytic subunit alpha 2)
- PRKAB1 (protein kinase AMP-activated non-catalytic subunit beta 1)
- RENBP (renin binding protein)
- RPS6 (ribosomal protein S6)
- S100B (S100 calcium binding protein B)
- SLC5A2 (solute carrier family 5 member 2)
- SLC6A8 (solute carrier family 6 member 8)
- SLC12A2 (solute carrier family 12 member 2)
- SMN1 (survival of motor neuron 1, telomeric)
- SMN2 (survival of motor neuron 2, centromeric)
- SNAP25 (synaptosome associated protein 25)
- TGFB1 (transforming growth factor beta 1)
- THAS (thoracoabdominal syndrome)
- TPI1 (triosephosphate isomerase 1)
- TPMT (thiopurine S-methyltransferase)
- TWIST1 (twist family bHLH transcription factor 1)
- VEGFA (vascular endothelial growth factor A)
- FZD5 (frizzled class receptor 5)
- FZD1 (frizzled class receptor 1)
- PRSS12 (serine protease 12)
- APLN (apelin)
- SQSTM1 (sequestosome 1)
- HACD1 (3-hydroxyacyl-CoA dehydratase 1)
- ATP6AP2 (ATPase H+ transporting accessory protein 2)
- GDF11 (growth differentiation factor 11)
- CAP1 (cyclase associated actin cytoskeleton regulatory protein 1)
- SORBS1 (sorbin and SH3 domain containing 1)
- KHDRBS1 (KH RNA binding domain containing, signal transduction associated 1)
- DKK1 (dickkopf Wnt signaling pathway inhibitor 1)
- SIRT1 (sirtuin 1)
- ANGPTL2 (angiopoietin like 2)
- BRD4 (bromodomain containing 4)
- SMUG1 (single-strand-selective monofunctional uracil-DNA glycosylase 1)
- NUP62 (nucleoporin 62)
- TPSG1 (tryptase gamma 1)
- DKK3 (dickkopf Wnt signaling pathway inhibitor 3)
- EIF3K (eukaryotic translation initiation factor 3 subunit K)
- CD274 (CD274 molecule)
- DCTN4 (dynactin subunit 4)
- TLR9 (toll like receptor 9)
- YIPF1 (Yip1 domain family member 1)
- PDP1 (pyruvate dehydrogenase phosphatase catalytic subunit 1)
- CMAS (cytidine monophosphate N-acetylneuraminic acid synthetase)
- FAM20C (FAM20C golgi associated secretory pathway kinase)
- NLN (neurolysin)
- ACE2 (angiotensin converting enzyme 2)
- WNK1 (WNK lysine deficient protein kinase 1)
- ASPSCR1 (ASPSCR1 tether for SLC2A4, UBX domain containing)
- PNPLA3 (patatin like domain 3, 1-acylglycerol-3-phosphate O-acyltransferase)
- TRIM63 (tripartite motif containing 63)
- ORAI1 (ORAI calcium release-activated calcium modulator 1)
- PTRH1 (peptidyl-tRNA hydrolase 1 homolog)
- METTL21C (methyltransferase 21C, AARS1 lysine)
- MIR21 (microRNA 21)
